Organism: Drosophila melanogaster
Source: Alliance of Genome Resources curated wild-type expression

Genes expressed here (42):
- Amph (Amphiphysin): (adult stage, immunohistochemistry) PMID:11748137
- aop (anterior open): (pupal stage, immunohistochemistry) PMID:1505027
- aos (argos): (adult stage, in situ reporter) PMID:1606617; (third instar larval stage, in situ reporter) PMID:1606617
- bbg (big bang): (pharate adult stage P9, immunohistochemistry) PMID:16423565; (pupal stage P7, immunohistochemistry) PMID:16423565; 1 more
- Bgb (Big brother): (third instar larval stage, immunohistochemistry) PMID:11526071
- boss (bride of sevenless): (third instar larval stage, immunohistochemistry) PMID:7680109
- Cad99C (Cadherin 99C): (adult stage, immunohistochemistry) PMID:19270738
- CadN (Cadherin-N): (pupal stage, immunohistochemistry) PMID:15470418
- cindr (CIN85 and CD2AP related): (pupal stage P7, immunohistochemistry) PMID:18362180; (pupal stage P6, immunohistochemistry) PMID:18362180
- ck (crinkled): (adult stage, immunohistochemistry) PMID:19270738
- Cpr72Ec (Cuticular protein 72Ec): (pharate adult stage P8, RNA in situ) PMID:28477155
- Crys (Crystallin): (pupal stage, northern) PMID:10049575; (pharate adult stage P8, RNA in situ) PMID:28477155
- ct (cut): (pupal stage P5(ii), immunohistochemistry) PMID:8330519; (prepupal stage P3, immunohistochemistry) PMID:8330519; 29 more
- dac (dachshund): (larval stage, immunohistochemistry) PMID:7821215
- Delta (delta): (larval stage, immunohistochemistry) PMID:8330521
- dlg1 (discs large 1): (third instar larval stage, immunohistochemistry) PMID:18501681
- drd (drop dead): (adult stage, immunohistochemistry) PMID:22010830
- ec (echinus): (pupal stage, in situ reporter) PMID:17612403; (pupal stage, RNA in situ) PMID:17612403
- emc (extra macrochaetae): (third instar larval stage, in situ reporter) PMID:19118542
- faf (fat facets): (third instar larval stage, in situ reporter) PMID:1295747
- ft (fat): (pupal stage P6, immunohistochemistry) PMID:20110315; (third instar larval stage, immunohistochemistry) PMID:20110315
- gl (glass): (third instar larval stage, immunohistochemistry) PMID:8187644; (P-stage, immunohistochemistry) PMID:8187644
- hbs (hibris): (pupal stage P6, in situ reporter) PMID:15935781
- Itpr (Inositol 1,4,5,-trisphosphate receptor): (adult stage, immunohistochemistry) PMID:7556937
- Jra (Jun-related antigen): (third instar larval stage, immunohistochemistry)
- kst (karst): (pupal stage P7, immunohistochemistry) PMID:20048344; (pupal stage P6, immunohistochemistry) PMID:20048344; 3 more
- lz (lozenge): (pupal stage, in situ reporter) PMID:27747375
- mats (mob as tumor suppressor): (pupal stage, immunohistochemistry) PMID:19913529
- mri (mrityu): (pupal stage P7, RNA in situ) PMID:17486548
- primo-1 (primo-1): (pharate adult stage P13, in situ reporter) PMID:10675607; (pharate adult stage P8, RNA in situ) PMID:10675607; 13 more
- primo-2 (primo-2): (pharate adult stage P11, in situ reporter) PMID:10675607; (pharate adult stage P15, in situ reporter) PMID:10675607; 12 more
- pros (prospero): (third instar larval stage, immunohistochemistry) PMID:15302602
- RasGAP1 (Ras GTPase activating protein 1): (third instar larval stage, RNA in situ) PMID:1547500
- retinin (retinin): (pharate adult stage P8, RNA in situ) PMID:28477155
- salm (spalt major): (pharate adult stage P15(ii), in situ reporter) PMID:26952983; (prepupal stage, in situ reporter) PMID:26952983; 31 more
- Sans (Scaffold protein containing ankyrin repeats and SAM domain): (adult stage, immunohistochemistry) PMID:19270738
- sev (sevenless): (third instar larval stage, in situ reporter) PMID:11874922
- sina (seven in absentia): (third instar larval stage, immunohistochemistry) PMID:2146028; (pupal stage P7, immunohistochemistry) PMID:2146028
- spi (spitz): (pupal stage P6, immunohistochemistry) PMID:9584131
- sv (shaven): (pharate adult stage P11, immunohistochemistry) PMID:19718746; (pupal stage P6, in situ reporter) PMID:20230745; 15 more
- Trl (Trithorax-like): (pupal stage P6, immunohistochemistry) PMID:18033669; (pupal stage P7, immunohistochemistry) PMID:18033669
- ttk (tramtrack): (pupal stage, immunohistochemistry) PMID:10224262

Structure: cone cell
A cell type of the ommatidium. Each ommatidium contains four cone cells. The four cell bodies form a plate that is the floor of the pseudocone and the roof of the rhabdomere chamber. The surface facing the pseudocone is covered with small papillae that secrete lens materials. The lower surface, facing the photoreceptors, makes numerous hemi-desmosomes with the extracellular cap above the rhabdomeres. Each cone cell extends a thin process, the inter-retinular fiber, between the photoreceptors to the base of the ommatidium where it makes a foot. The four cone cell feet make a plug at the base of the rhabdomere chamber. Cone cells contain coarse ommochrome pigment granules.
Identifier: FBbt:00004193
Synonyms: Semper's cell
Parent terms: is a sensory organ cell; part of ommatidium
